microRNA set: neutrophil activation (GO:0042119)
Species: Mus musculus
Database: miEAA, GO Annotations indirect mature

microRNAs (35):
- mmu-miR-1187
- mmu-miR-1198-5p
- mmu-miR-129-1-3p
- mmu-miR-129-2-3p
- mmu-miR-1933-3p
- mmu-miR-27a-3p
- mmu-miR-27b-3p
- mmu-miR-297b-3p
- mmu-miR-3066-5p
- mmu-miR-329-3p
- mmu-miR-3473d
- mmu-miR-362-3p
- mmu-miR-434-3p
- mmu-miR-453
- mmu-miR-466a-3p
- mmu-miR-466a-5p
- mmu-miR-466d-3p
- mmu-miR-466d-5p
- mmu-miR-466e-3p
- mmu-miR-466e-5p
- mmu-miR-466g
- mmu-miR-466i-3p
- mmu-miR-466i-5p
- mmu-miR-466k
- mmu-miR-466l-5p
- mmu-miR-466p-5p
- mmu-miR-466q
- mmu-miR-467f
- mmu-miR-467g
- mmu-miR-509-5p
- mmu-miR-511-3p
- mmu-miR-590-3p
- mmu-miR-669f-3p
- mmu-miR-673-5p
- mmu-miR-674-5p
